GeneRIF Biological Term Annotations
Organism: Homo sapiens
Source: Harmonizome
Statements describing functions of genes distilled from biomedical publications

ips1traf3: RIGI, TLR4, TRAFD1
camppkaca2: ADORA2A, MMP9
phosphoser727: PTPN2, STAT3
ubn2: ASF1A, HIRA, UBN1
  ubinuclein 2.  (NCBI Entrez Gene Database, 254048)
hbci: FOXM1, MYB
palmitoleate: BBC3, BCL2L11, NOTUM
gitype: FFAR2, FFAR3, LAMC2
haplotypespecific: CXCL8, HLA-B, MAPT, MDM2, SAT1
hulc: CDKN2C, HULC, IGF2BP1, SLC35B3
edn3ednrb: EDN3, EDNRB
youngerolder: CD28, CTLA4
rsf: CEBPB, HJV, KRAS, SMARCA5
nacyltransferase: BAAT, CKB, TJP2
calmaf10in: PIMREG, UHMK1
thr174met: AGT, AGTR1
nfat4: BACE1, JUN, NFATC3, NFKB1
epithelialendothelial: PROC, THBD
ser732: PTK2B, ROCK1
nutrientlimited: SHC1, TSC1, TSC2
cmycs: FBXW7, MYC
val10: F9, MB
protumor: ANGPT2, HGF, IL15RA, IL1R1, TGFB1
bret2: ESR1, NCOA1
scllmo2: LMO2, TAL1
alphaacc1: ACACA, ACACB
brn2mitf: MITF, POU3F2
gcsfmediated: CSF3, HGF, MET, SORL1
dehydrocostus: ABCB1, ABCG2
microdomainforming: FLOT2, PRNP
nemo44111: IKBKB, IKBKG
